Set: lipid particle
Species: Homo sapiens
Database: Harmonizome dataset COMPARTMENTS Curated Protein Localization Evidence Scores
Description: An intracellular non-membrane-bounded organelle comprising a matrix of coalesced lipids surrounded by a phospholipid monolayer. May include associated proteins. (Gene Ontology, GO_0005811)
Set type: cellular component
Association: protein-cellular component associations by integrating evidence from manual literature curation
Measurement: association by literature curation

Genes (52):
ACSL4, PLIN4, TMT1A, AIFM2, GIMAP2, GIMAP7, GAPDH, LMLN, VCP, PLIN2, PLIN3, PLIN1, ACSL3, PNPLA2, NSDHL, PITPNM1, ATG2A, CYB5R3, SCCPDH, ALOX15, BCAP31, FAF2, SIGMAR1, LPCAT2, RAP1B,
HILPDA, HSD17B11, CKAP4, RAB5C, LPCAT1, CIDEC, STARD13, ANXA2, LSS, ABHD5, RSAD2, LIPE, G0S2, CAV1, TRAF6, FABP4, IRAK1, CIDEB, ATG2B, DGAT2, CIDEA, EHD1, PLIN5, REPIN1, KATNA1,
CAV2, SPART
